LINC01305 (long independently transcribed non-coding RNA 1305)
Homo sapiens, LncTarD

Positively regulated targets (1):
- TNXB (tenascin XB): Cervical cancer, transcriptional regulation, PI3K/AKT signaling pathway(+);epithelial to mesenchymal transition(+);cell invasion(+);cell migration(+); PMID 30697971
